TFAP2C (Homo sapiens): relations recorded in curated interaction databases

TFAP2C interacts with ACLY (IntAct) [PMID 24835590]; ACTN4 (IntAct) [PMID 24835590]; ADGRE5 (IntAct) [PMID 24835590]; AIM2 (IntAct/BioGRID) [PMID 25665578]; AKT2 (IntAct) [PMID 24835590]; API5 (BioGRID) [PMID 35831314]; APOL4 (IntAct) [PMID 24835590]; AQP1 (IntAct) [PMID 24835590]; ASF1A (BioGRID) [PMID 23602572]; ATXN2L (IntAct) [PMID 24835590]; BRCA1 (BioGRID) [PMID 21363924]; BRD4 (BioGRID) [PMID 32416067]; CCDC80 (IntAct) [PMID 24835590]; CCN5 (IntAct) [PMID 24835590]; CCNG1 (IntAct/BioGRID) [PMID 21988832]; CCT7 (IntAct) [PMID 24835590]; CD248 (IntAct) [PMID 24835590]; CFH (IntAct) [PMID 24835590]; CITED1 (HPRD) [PMID 11744733]; CITED2 (IntAct/BioGRID/HPRD) [PMID 11744733, 12586840]; CITED4 (BioGRID/HPRD) [PMID 11744733]; COL15A1 (IntAct) [PMID 24835590]; COL1A1 (IntAct) [PMID 24835590]; COL1A2 (IntAct) [PMID 24835590]; COL3A1 (IntAct) [PMID 24835590].
TFAP2C interacts with COL6A2 (IntAct) [PMID 24835590]; CTHRC1 (IntAct) [PMID 24835590]; DCDC2 (BioGRID) [PMID 35831314]; DHX40 (BioGRID) [PMID 35831314]; DPP7 (IntAct) [PMID 24835590]; EEF1A1 (IntAct) [PMID 24835590]; EEF1B2 (IntAct) [PMID 24835590]; EEF1G (IntAct) [PMID 24835590]; EFEMP1 (IntAct) [PMID 24835590]; EFEMP2 (IntAct) [PMID 24835590]; ELAVL1 (BioGRID) [PMID 19322201]; EP300 (BioGRID) [PMID 33742100]; ERBB4 (BioGRID) [PMID 20943952]; ESR1 (IntAct/BioGRID) [PMID 23403292, 25303530, 31527615]; EYA2 (IntAct) [PMID 24835590]; EZH2 (BioGRID) [PMID 27634302]; FABP4 (IntAct) [PMID 24835590]; FBLN1 (IntAct) [PMID 24835590]; FBLN2 (IntAct) [PMID 24835590]; FBLN5 (IntAct) [PMID 24835590]; FCGBP (IntAct) [PMID 24835590]; FHL2 (IntAct) [PMID 24835590]; FIP1L1 (IntAct) [PMID 24835590]; FLVCR1 (IntAct) [PMID 24835590]; FN1 (IntAct) [PMID 24835590].
TFAP2C interacts with GATA3 (IntAct) [PMID 25303530]; GPR22 (IntAct/BioGRID) [PMID 21988832]; H4C1 (BioGRID) [PMID 30804502]; H4C11 (BioGRID) [PMID 30804502]; H4C12 (BioGRID) [PMID 30804502]; H4C13 (BioGRID) [PMID 30804502]; H4C14 (BioGRID) [PMID 30804502]; H4C15 (BioGRID) [PMID 30804502]; H4C16 (BioGRID) [PMID 30804502]; H4C2 (BioGRID) [PMID 30804502]; H4C3 (BioGRID) [PMID 30804502]; H4C4 (BioGRID) [PMID 30804502]; H4C5 (BioGRID) [PMID 30804502]; H4C6 (BioGRID) [PMID 30804502]; H4C8 (BioGRID) [PMID 30804502]; H4C9 (BioGRID) [PMID 30804502]; HIRA (BioGRID) [PMID 23602572]; IFI27 (IntAct) [PMID 24835590]; IFI27L2 (IntAct) [PMID 24835590]; IKBKB (IntAct/BioGRID) [PMID 21988832]; IRAK4 (BioGRID) [PMID 35831314]; ITGB4 (IntAct) [PMID 24835590]; JPT2 (IntAct) [PMID 24835590]; KCTD1 (BioGRID) [PMID 19115315]; KDM5B (BioGRID) [PMID 22371483].
TFAP2C interacts with KHSRP (IntAct) [PMID 24835590]; LAMA5 (IntAct) [PMID 24835590]; LDLRAD4 (IntAct) [PMID 24835590]; LOX (IntAct) [PMID 24835590]; LOXL1 (IntAct) [PMID 24835590]; MAN2C1 (IntAct) [PMID 24835590]; MRPL38 (IntAct) [PMID 24835590]; MT2A (IntAct) [PMID 24835590]; MYC (BioGRID) [PMID 22371483]; NR1I2 (IntAct/BioGRID) [PMID 21988832]; PAPLN (IntAct) [PMID 24835590]; PCBD1 (IntAct) [PMID 24835590]; PLSCR3 (IntAct) [PMID 24835590]; PNO1 (BioGRID) [PMID 35831314]; POLR1F (BioGRID) [PMID 35831314]; PRM2 (IntAct) [PMID 24835590]; RARA (IntAct) [PMID 25303530]; RMND5B (IntAct) [PMID 24835590]; RPL38 (IntAct) [PMID 24835590]; SAFB2 (IntAct) [PMID 24835590]; SERTAD3 (IntAct) [PMID 24835590]; SF3B1 (IntAct) [PMID 24835590]; SHARPIN (IntAct) [PMID 24835590]; SHISA5 (IntAct) [PMID 24835590]; STAT6 (IntAct) [PMID 24835590].
TFAP2C interacts with TFAP2A (BioGRID) [PMID 20459791]; TFAP2D (BioGRID) [PMID 33961781]; TMF1 (IntAct) [PMID 24835590]; TNXA (IntAct) [PMID 24835590]; TNXB (IntAct) [PMID 24835590]; TP53 (BIND/BioGRID/HPRD) [PMID 12226108]; TRIM37 (BioGRID) [PMID 35864973]; TRIP6 (IntAct) [PMID 24835590]; UBE2I (IntAct/BioGRID/HPRD) [PMID 12072434, 24835590]; UBN1 (BioGRID) [PMID 23602572]; UXT (IntAct) [PMID 24835590]; WDR83 (IntAct) [PMID 24835590]; WWOX (BioGRID) [PMID 15548692]; XRCC6 (IntAct) [PMID 24835590]; ZFAND4 (IntAct/BioGRID) [PMID 21988832]; ZFP36L1 (IntAct) [PMID 24835590]; ZYX (IntAct) [PMID 24835590].
TFAP2C is in a complex with KDM5B (CORUM) [PMID 22371483]; MYC (CORUM) [PMID 22371483].